Organism: Homo sapiens
Source: Harmonizome dataset dbGAP Gene-Trait Associations
Set type: trait
Association: gene-trait associations curated from genetic association studies
Measurement: genetic association by data aggregation from genome-wide association and other genetic association studies

Genes (14):
ALDH1L1 SEMA5A GAS2 GDAP2 GABRG1 HECTD4 KDM1A CMTM7 OTUD7A ADAMTS12 GPM6A PARVA IFRD1 OR4Q3

Gene list: Mortality
Is the quantification of the number of deaths is a population. (Experimental Factor Ontology, EFO_0004352)
